Organism: Homo sapiens
Source: Harmonizome dataset PFOCR Pathway Figure Associations 2024
Set type: pathway
Association: protein-pathway associations extracted from figures in published literature
Measurement: association by literature curation

Genes (7):
EDAR SHH CTNNB1 LEF1 PDGFA TGFB2 FGF20

Gene set: PMC11353016__F2
Molecular drivers regulating hair follicle fate specification and the initiation of its growth (Pathway Figure Optical Character Recognition, )
Study: PMC11353016
Link: https://pfocr.wikipathways.org/figures/PMC11353016__F2.html
